GDP-fucose transmembrane transporter activity
Macaca mulatta, Gene Ontology annotations

Enables the transfer of a GDP-fucose from one side of a membrane to the other. GDP-fucose is a substance composed of fucose in glycosidic linkage with guanosine diphosphate.

Identifier: GO:0005457
Parent terms: is a purine nucleotide-sugar transmembrane transporter activity
Aspect: molecular function
Evidence codes: IBA biological aspect of ancestor; IEA electronic annotation

Genes annotated directly (1):
- SLC35C1 (solute carrier family 35 member C1): enables, IBA; IEA
